NDFIP1 (Homo sapiens): relations recorded in MSigDB transcription factor motif sets

NDFIP1 has its expression controlled by ATP12A; EBF2; ESRRA; FOXO4; HOXA4; HOXA5; LEF1; MAZ; SF1; SP1; SPI1; STAT4; STAT5A; TEF.